Organism: Rattus norvegicus
Source: Rat Genome Database disease ontology annotations
Evidence codes: ISO sequence orthology

Genes annotated directly (1):
- Pcsk1: ISO from CTD | susceptibility, ISO from OMIM

Disease: proprotein convertase 1/3 deficiency
A syndrome characterized by severe childhood obesity, hypoadrenalism, hypogonadism, reactive hypoglycaemia, and elevated circulating levels of certain prohormones that has material basis in homozygous or compound heterozygous mutation in the PCSK1 gene on chromosome 5q15.
Identifier: DOID:0111698
Synonyms: obesity and endocrinopathy due to impaired processing of prohormones; obesity due to prohormone convertase I deficiency; obesity with impaired prohormone processing; PCI deficiency; PCSK1-RELATED CONDITION
Parent terms: is a autosomal dominant disease; is a autosomal recessive disease; is a syndrome; is a endocrine system disease; is a obesity
